Phenotype: resistance to chemicals: decreased (sodium azide)
Species: Saccharomyces cerevisiae S288C
Database: Saccharomyces Genome Database phenotype annotations
Parent terms: is a resistance to chemicals: decreased

Genes whose perturbation gives this phenotype (1):
- MOH1 (Moh1p): null, classical genetics, reduced survival in the presence of NaN3, a cytochrome oxidase blocker for the mitochondrial respira PMID:42404825
